# mammary gland duct morphogenesis

Organism: Homo sapiens
Source: miEAA, miRPathDB GO Biological process mature

microRNAs (6):
hsa-miR-22-3p hsa-miR-205-5p hsa-miR-34a-5p hsa-miR-3195 hsa-miR-31-5p hsa-miR-200a-3p
